GO term: exocytic insertion of neurotransmitter receptor to postsynaptic membrane
Species: Macaca mulatta
Database: Gene Ontology annotations
Description: The exocytic fusion of neurotransmitter receptor containing vesicles with the postsynaptic membrane resulting in the integration of NT receptors, enabling them to participate in neurotransmitter reception. This process includes tethering and docking steps that prepare vesicles for fusion.
Identifier: GO:0098967
Parent terms: is a exocytosis; is a regulation of postsynaptic membrane neurotransmitter receptor levels; part of neurotransmitter receptor transport to postsynaptic membrane
Aspect: biological process
Evidence codes: IBA biological aspect of ancestor; IEA electronic annotation

Genes annotated directly (4):
- SACM1L (SAC1 like phosphatidylinositide phosphatase): involved in, IEA
- SNAP47 (synaptosome associated protein 47): involved in, IEA
- STX3 (syntaxin 3): involved in, IBA; IEA
- EXOC4 (exocyst complex component 4): involved in, IEA
